# Renotubular dysgenesis

Organism: Homo sapiens
Source: Human Phenotype Ontology gene annotations

A developmental defect characterized by absence or poor development of proximal renal tubules.

Genes with this phenotype in their diseases (4):
- REN (renin): renal tubular dysgenesis of genetic origin (OMIM:267430)
- ACE (angiotensin I converting enzyme): renal tubular dysgenesis of genetic origin (OMIM:267430)
- AGT (angiotensinogen): renal tubular dysgenesis of genetic origin (OMIM:267430)
- AGTR1 (angiotensin II receptor type 1): renal tubular dysgenesis of genetic origin (OMIM:267430)

Identifier: HP:0008660
Synonyms: Renal tubular dysgenesis
Parent terms: is a Abnormal renal tubule morphology
